Zfp462
Mus musculus, miEAA, NPInter mature

microRNAs (3):
mmu-miR-673-3p mmu-miR-146b-3p mmu-miR-382-3p
